Organism: Homo sapiens
Source: Probes & Drugs

Targets (4):
- PIK3CA (phosphatidylinositol-4,5-bisphosphate 3-kinase catalytic subunit alpha): biochemical pActivity 6.53
- PIK3CB (phosphatidylinositol-4,5-bisphosphate 3-kinase catalytic subunit beta): biochemical pActivity 6.27
- PIK3CD (phosphatidylinositol-4,5-bisphosphate 3-kinase catalytic subunit delta): biochemical pActivity 7.5
- PIK3CG (phosphatidylinositol-4,5-bisphosphate 3-kinase catalytic subunit gamma): biochemical pActivity 7.11

Compound: PD119291
